# PMC3766266-1476-4598-12-70-S2.xlsx-McArdleWilzén 24 Down-Gene ID

Organism: Homo sapiens
Source: Enrichr library Rummagene signatures
Set type: gene sets mined from supplementary tables of open-access papers
Resource: https://rummagene.com/

Labelled down (946):
AACS, AARSD1, ABCA3, ABCF1, ACACA, ACD, ACIN1, ACP1, ACTL6B, ACTN2, ACTR3B, ACVR1B, ACYP1, ADAM22, ADAMDEC1, ADCY1, ADD2, ADGRB2, ADGRL1, ADSL, AFG3L2, AGBL5, AHCY, AK1, AKAP1,
AKR1B1, ALCAM, ALDH1A2, ALK, ALKBH1, ANP32A, ANP32B, ANP32CP, AP1G2, AP3B2, APBA2, APC2, APEX1, APLP1, APPBP2, AQR, ARAP2, AREL1, ARGLU1, ARHGAP33, ARHGEF10L, ARID1A, ARID3B, ARL3, ASF1B,
ASIC1, ASNS, ASPHD1, ASPM, ASRGL1, ASXL1, ATAT1, ATP2A2, ATP5F1A, ATP5MF, ATP5MJ, ATP8A1, AURKA, AURKB, AUTS2, B4GALT3, BAG6, BASP1, BAZ1B, BCCIP, BCL11A, BCL7A, BEND5, BIRC5, BLM,
BMERB1, BMS1, BOP1, BRCA1, BRD1, BRD8, BUB1, BUB1B, BUB3, C1QL1, CACFD1, CACNA2D2, CACNA2D3, CACNB3, CACNG4, CAMK2B, CAMK2G, CAMK2N1, CAMKV, CAMSAP1, CANT1, CASP3, CBX1, CBX5, CBX8,
CCDC28B, CCNA2, CCNB1, CCNB2, CCND1, CCNF, CCNJ, CCT2, CCT3, CCT4, CCT6A, CCT7, CD24, CDC20, CDC25A, CDC25B, CDC25C, CDC42EP4, CDC45, CDC7, CDCA4, CDCA8, CDH2, CDH4, CDK11A,
CDK11B, CDK16, CDK5R1, CDK5RAP1, CDK5RAP3, CDKN3, CELF1, CENPA, CENPF, CENPN, CENPU, CEP135, CEP192, CEP55, CERS6, CFAP20, CHAF1A, CHERP, CHFR, CHGA, CHMP1A, CHRNA3, CHST1, CHTOP, CIAPIN1,
CIB2, CIZ1, CKAP2, CKAP5, CKB, CKS1B, CKS2, CLGN, CNOT6, CNOT9, CNTNAP2, COA3, COIL, COL9A2, COMMD9, COPS3, COPS7B, COQ4, CPSF4, CRMP1, CS, CSDC2, CSE1L, CSK, CSNK1E,
CSTF3, CTCF, CTDNEP1, CTIF, CTPS1, CUEDC2, CUL1, CUL7, CUTA, CXADR, CXXC4, CYBC1, CYFIP2, DBF4, DBH, DBN1, DCHS1, DCTN3, DCUN1D2, DCX, DDX23, DDX39A, DDX46, DDX49, DDX56,
DGCR2, DGCR8, DGKD, DHFR, DHFR2, DHPS, DHX30, DHX40, DHX8, DIABLO, DIDO1, DKC1, DLG3, DLG5, DLGAP5, DMXL2, DNA2, DNAJA1, DNAJB5, DNAJC9, DND1, DNMT1, DOCK4, DOK4, DOLPP1,
DPF1, DPF2, DPP6, DPYSL3, DPYSL4, DSCC1, DTL, DUSP12, DUT, DYNLT1, DYRK2, E2F1, ECSIT, ECT2, EDRF1, EEF1G, EFNA3, EFNA5, EFNB3, EIF2B1, EIF2B5, EIF3B, EIF4A3, EIF4EBP1, ELAVL4,
ELOB, ELP1, EMC9, ENAH, ENDOG, ENOX1, ENTR1, EP400, ERAL1, ERCC3, ERH, ESPL1, EVL, EWSR1, EXO1, EXOSC8, EZH2, F12, FAAP100, FABP6, FAF1, FAM131B, FAM163A, FAM168B, FAM193A,
FAM216A, FAM222B, FAM32A, FAM50B, FAM89B, FANCI, FARP1, FARSA, FBXO41, FBXO42, FBXO5, FECH, FEN1, FEV, FGD1, FGF13, FIP1L1, FKBP3, FLAD1, FNBP1L, FOXM1, FRAT1, FRS3, FSCN1, FSD1,
FUBP1, FUT9, FZD3, GATA2, GATA3, GCH1, GCN1, GDAP1L1, GDI1, GGA1, GGA3, GINS1, GINS2, GMNN, GNAZ, GNL2, GOT2, GPATCH8, GPHN, GPR153, GPRASP1, GPX7, GREB1, GRIA2, GRK6,
GRM8, GSE1, GTF2IRD1, GTF3C2, H2AZ1, H4C1, H4C11, H4C12, H4C13, H4C14, H4C15, H4C16, H4C2, H4C3, H4C4, H4C5, H4C6, H4C8, H4C9, HAND1, HARS2, HCFC1, HDAC2, HDAC6, HDGFL3,
HDHD5, HECTD4, HELZ, HERC1, HIC2, HIP1R, HIRIP3, HJURP, HLTF, HMGA1, HMGB2, HMGB3, HMGN1, HMGN2, HMMR, HMX1, HNRNPA0, HNRNPA1, HNRNPA1L2, HNRNPA1L3, HNRNPA3, HNRNPAB, HNRNPC, HNRNPCL1, HNRNPCL2,
HNRNPCL4, HNRNPDL, HNRNPH1, HNRNPK, HNRNPM, HNRNPR, HOXC4, HOXD3, HOXD4, HSPH1, HTATSF1, ICA1, IDH3B, IGF2BP3, IGSF3, IL7, ILF2, ILF3, ILKAP, INA, ING4, INTS15, IPO9, ISL1, ISYNA1,
ITGB3BP, JARID2, JPT1, KANSL2, KARS1, KCNB1, KCNH2, KCNQ2, KDM1A, KDM4B, KDM5B, KEAP1, KHDC4, KHDRBS1, KIAA0753, KIDINS220, KIF11, KIF14, KIF15, KIF18B, KIF20A, KIF22, KIF2C, KIF4A, KIF4B,
KIFC1, KLHL22, KLHL23, KNTC1, LARP1, LBR, LCMT1, LIG1, LMNB1, LMNB2, LMO1, LRRC49, LRRC61, LRRN3, LTB, LUC7L, LUC7L2, LUC7L3, MAB21L1, MAB21L2, MACROH2A1, MACROH2A2, MAD2L1, MAGI1, MAOA,
MAP3K7, MAP3K9, MAPK6, MAPKAPK5, MARCKSL1, MARK3, MCF2L, MCM2, MCM3, MCM4, MCM5, MCM6, MCM7, MCRS1, MDC1, MED24, MEIS1, MELK, METTL3, MFAP1, MFAP3, MGA, MGRN1, MICAL1, MINPP1,
MIS18A, MKI67, MKRN1, MKRN4P, MLH1, MMD, MMP9, MPHOSPH9, MPP3, MREG, MRFAP1, MRFAP1L1, MRGBP, MRM2, MRPL9, MRPS34, MRS2, MSANTD3-TMEFF1, MSH2, MSH6, MTF2, MTMR1, MTMR4, MTX2, MVB12B,
MXD3, MYBL2, MYCN, MYL6B, MYT1, MZF1, NAA16, NAA40, NALF1, NARF, NASP, NBEA, NCAPG, NCAPG2, NCAPH, NCOA6, NDC80, NDUFB11, NDUFV1, NEK2, NELL2, NEMP1, NEO1, NETO2, NGDN,
NGLY1, NIPSNAP1, NISCH, NKAIN1, NKIRAS2, NNT, NOC2L, NOL11, NOL4, NOL9, NOLC1, NOP56, NOS1AP, NPRL2, NR2F6, NREP, NSD2, NSUN5, NSUN5P2, NSUN6, NT5DC2, NUCLEOLIN, NUDT1, NUDT10, NUDT11,
NUP107, NUP133, NUP205, NUP62, NUP85, NUSAP1, NXF1, NYNRIN, OBI1, ORC6, OSBPL3, OTUD3, PA2G4, PABPN1, PAFAH1B3, PAGR1, PAICS, PAIP1, PAK2, PAK3, PAK5, PALB2, PARP1, PARP2, PARP6,
PASK, PATZ1, PAXIP1, PBK, PBRM1, PCDH7, PCDHB13, PCDHB8, PCLAF, PCLO, PCNA, PCNT, PCNX2, PDCD11, PGD, PGS1, PHIP, PHOX2A, PHOX2B, PHTF2, PI4KA, PIAS1, PIMREG, PISD, PJA1,
PKD1, PKIA, PKMYT1, PKNOX1, PLCB4, PLCL1, PLCL2, PLCXD1, PLK4, PLXNA1, PLXNA2, PNMA1, PNN, POLE, POLG2, POLR1D, POLR2B, POLR3K, POP7, POU2F1, POU2F2, PPAT, PPM1D, PPM1G, PPP1R13B,
PPP1R14B, PPP6R3, PQBP1, PRC1, PRCC, PRDX2, PRIM1, PRKCB, PRKRA, PRKX, PRKY, PRPF3, PRPF31, PRPSAP1, PRPSAP2, PRR3, PRRC2B, PSIP1, PSMA2, PSMA7, PSMB7, PSMC3IP, PSMC4, PSME3IP1, PSRC1,
PTBP2, PTGES3L-AARSD1, PTMA, PTOV1, PXMP2, PYCR1, R3HCC1, R3HDM1, RAB33A, RACGAP1, RAD51, RAD51AP1, RAD51C, RADX, RAE1, RAF1, RALGAPA1, RALGPS1, RAN, RANBP1, RAP1GAP2, RAPGEF6, RBM10, RBM14, RBM14-RBM4,
RBM4, RBM4B, RBM6, REC8, REPIN1, RFC3, RFC4, RFC5, RGS17, RGS4, RGS5, RGS7, RIC8B, RIMBP2, RIMS2, RIMS3, RMI1, RNASEH2A, RNASEH2B, RND2, RNF144A, RNF44, RNFT2, RNMT, RNPS1,
RPA2, RPA3, RPL28, RPS21, RPS28, RRAGD, RRM1, RRM2, RSBN1, RTCB, RTF1, RTN1, RTN2, RUFY3, RUNDC3A, RUNX1T1, S100PBP, SAC3D1, SAE1, SAFB, SALL2, SAMD14, SAP130, SARM1, SART1,
SART3, SCAMP5, SCAP, SCN3B, SEC61A2, SEPHS1, SET, SETBP1, SETD2, SETDB1, SETSIP, SF1, SF3A3, SF3B2, SF3B3, SF3B4, SFPQ, SFSWAP, SFXN1, SGPL1, SHC2, SHMT2, SINHCAF, SLC18A1, SLC25A14,
SLC25A16, SLC35B1, SLC38A1, SLC4A8, SLC6A2, SMARCA4, SMARCB1, SMARCC1, SMARCD1, SMARCE1, SMC1A, SMC2, SMC4, SMG7, SMIM7, SMPD3, SMURF2, SMYD2, SND1, SNF8, SNN, SNRNP200, SNRNP25, SNRNP40, SNRPA1,
SNRPC, SNRPD1, SNRPE, SOBP, SOX11, SOX12, SOX15, SOX4, SPAG5, SPECC1L, SPEG, SPG7, SPTBN2, SRGAP3, SRPK1, SRRT, SRSF1, SRSF2, SRSF3, SRSF5, SRSF6, SRSF9, SS18L1, SSBP3, SSRP1,
ST7, STAC, STARD7, STIL, STK25, STMN1, STMN4, STX1A, SUCLG1, SUGP1, SUGP2, SUMO2, SUPT16H, SUPT4H1, SUPV3L1, TACC2, TACC3, TAF1C, TAF5, TARBP2, TARDBP, TATDN2, TBC1D16, TBC1D30, TBCD,
TBX2, TCAF1, TCERG1, TDG, TERF2, TERF2IP, TFAM, TFDP1, TFDP3, TG, THAP11, THOC5, TIA1, TIMELESS, TIMM17B, TK1, TLE4, TLK2, TMEFF1, TMEM132A, TMEM151B, TMOD1, TMPO, TOP2A, TOP2B,
TOP3A, TOPBP1, TOX, TPGS2, TPTEP2-CSNK1E, TPX2, TRA2B, TRAF3, TRAPPC12, TRIM24, TRIM28, TRIM33, TRIP13, TRMT5, TRO, TROAP, TRRAP, TSPOAP1, TTC9, TTI1, TTK, TUBB, TUBB2B, TUBB3, TUBB4B,
TUBGCP2, TUBGCP4, TUFM, TUT4, TYMS, UBAP2L, UBE2C, UBE3A, UBR7, UBXN1, UCK2, UCKL1, UNC119B, UNG, UPF3A, UQCRC1, USB1, USP10, USP22, USP24, USP7, UTP6, VPS16, VPS39, VRK1,
WASF1, WDR37, WDR6, WIZ, WRAP53, XK, XPNPEP1, XPO1, XRCC5, YBX1, YPEL1, ZBED4, ZBTB5, ZCCHC14, ZDHHC11, ZDHHC11B, ZDHHC13, ZFHX3, ZFP30, ZFPM2, ZKSCAN7, ZMIZ1, ZMYM3, ZNF212, ZNF248,
ZNF266, ZNF281, ZNF282, ZNF292, ZNF3, ZNF318, ZNF324, ZNF324B, ZNF493, ZNF512B, ZNF561, ZNF562, ZNF600, ZNF606, ZNF629, ZNF711, ZNF804A, ZNF852, ZNHIT3, ZWILCH, ZWINT

Study: PMC3766266
